Organism: Homo sapiens
Source: Harmonizome dataset GeneRIF Biological Term Annotations
Set type: biological term
Association: gene-biological term associations from literature-supported statements describing functions of genes
Measurement: association by literature curation

Genes (24):
ADIPOQ, AGER, ATXN1, ATXN2, ATXN3, CAPN10, COL4A6, CRP, CST3, DLK1, DRD4, HAMP, IL6, KIF4A, LEP, MKI67, NPPB, PRC1, SHARPIN, SHBG, SLC2A1, SLC6A3, TNF, VHL

Set: linearly
